# Medication dovobet ointment 20003 1141179992

Organism: Homo sapiens
Source: Enrichr library UK Biobank GWAS v1
Set type: genes mapped to variants associated with a trait
Resource: https://www.ukbiobank.ac.uk/tag/gwas/

Genes (15):
- FLOT1 (flotillin 1)
- HLA-B (major histocompatibility complex, class I, B)
- HLA-C (major histocompatibility complex, class I, C)
- HLA-DQA1 (major histocompatibility complex, class II, DQ alpha 1)
- HLA-DQB2 (major histocompatibility complex, class II, DQ beta 2)
- HLA-DRB5 (major histocompatibility complex, class II, DR beta 5)
- HLA-F (major histocompatibility complex, class I, F)
- IER3 (immediate early response 3)
- LINC01556 (long independently transcribed non-coding RNA 1556)
- NELFE (negative elongation factor complex member E)
- OR2H2 (olfactory receptor family 2 subfamily H member 2)
- TRIM15 (tripartite motif containing 15)
- TRIM26 (tripartite motif containing 26)
- TRIM39 (tripartite motif containing 39)
- WHR1 (winged helix repair factor 1)
